# progressive myoclonus epilepsy 1A

Organism: Rattus norvegicus
Source: Rat Genome Database disease ontology annotations
Evidence codes: ISO sequence orthology

An Unverricht-Lundborg syndrome that has material basis in homozygous or compound heterozygous in the CSTB gene on chromosome 21q22.3.

Genes annotated directly (1):
- Cstb (cystatin B): ISO from OMIM

Identifier: DOID:0111452
Synonyms: EPM1A
Parent terms: is a autosomal recessive disease; is a Unverricht-Lundborg syndrome
